filtration diaphragm assembly
Mus musculus, Gene Ontology annotations

The aggregation, arrangement and bonding together of a set of components to form a filtration diaphragm, a specialized cell-cell junction found between the cells of the excretory system, which provides a barrier for filtration of blood or hemolymph.

Identifier: GO:0036058
Parent terms: is a cell-cell junction assembly
Child terms with annotated genes: slit diaphragm assembly (2)
Aspect: biological process
Evidence codes: IMP mutant phenotype

Genes annotated directly (1):
- Fkrp (fukutin related protein): acts upstream of or within, IMP PMID:27711214

Further genes annotated to more specific terms (2):
- Nphs1 (nephrosis 1, nephrin)
- Ptpro (protein tyrosine phosphatase receptor type O)
